GO0007029 endoplasmic reticulum organization
Mus musculus, miEAA, miRWalk GO mature

microRNAs (11):
- mmu-miR-29b-3p
- mmu-miR-362-5p
- mmu-miR-29c-3p
- mmu-miR-181a-5p
- mmu-miR-29a-3p
- mmu-miR-7b-5p
- mmu-miR-190a-5p
- mmu-let-7b-5p
- mmu-miR-297a-5p
- mmu-miR-541-5p
- mmu-miR-324-3p
